positive regulation of mast cell activation involved in immune response
Bos taurus, Gene Ontology annotations

Any process that activates or increases the frequency, rate, or extent of mast cell activation as part of an immune response.

Identifier: GO:0033008
Parent terms: is a positive regulation of immune effector process; is a positive regulation of mast cell activation; is a positive regulation of immune response
Regulates: positively regulates mast cell activation involved in immune response
Aspect: biological process
Evidence codes: IEA electronic annotation

Genes annotated directly (1):
- SPHK2 (sphingosine kinase 2): involved in, IEA
